# Hermansky-Pudlak syndrome 5

Organism: Homo sapiens
Source: Alliance of Genome Resources disease annotations
Evidence codes: IAGP association of genotype and phenotype; IEA electronic annotation

A Hermansky-Pudlak syndrome that has material basis in homozygous mutation in the HPS5 gene on chromosome 11p14.

Associated genes (1):
- HPS5 (HPS5 biogenesis of lysosomal organelles complex 2 subunit 2): implicated, IAGP | implicated via orthology, IEA based on Hps5 (Mmu)

Identifier: DOID:0060543
Synonyms: HPS5; HPS5-RELATED CONDITION; HPS5-RELATED DISORDERS
Parent terms: is a Hermansky-Pudlak syndrome
